GO term: EKC/KEOPS complex
Species: Homo sapiens
Database: Gene Ontology annotations
Description: A protein complex involved in t6A tRNA modification. For example, in Saccharomyces cerevisiae the complex contains Bud32p, Kae1p, Gon7p, Cgi121p, and Pcc1p.
Identifier: GO:0000408
Synonyms: endopeptidase-like kinase chromatin-associated protein complex; KEOPS/EKC complex; kinase, putative endopeptidase and other proteins of small size protein complex
Parent terms: is a transferase complex
Aspect: cellular component
Evidence codes: IBA biological aspect of ancestor; IDA direct assay; IEA electronic annotation; IPI physical interaction

Genes annotated directly (5):
- GON7 (GON7 subunit of KEOPS complex): part of, IDA PMID:27903914; IPI PMID:27903914; IDA PMID:31481669; IEA; 1 more
- TPRKB (TP53RK binding protein): part of, IDA PMID:27903914; IPI PMID:27903914; IDA PMID:28805828; IBA
- TP53RK (TP53 regulating kinase): part of, IDA PMID:27903914; IPI PMID:27903914; IDA PMID:28805828; IBA; 1 more
- OSGEP (O-sialoglycoprotein endopeptidase): part of, IDA PMID:27903914; IPI PMID:27903914; IDA PMID:28805828; IDA PMID:31481669; 2 more
- LAGE3 (L antigen family member 3): part of, IDA PMID:27903914; IPI PMID:27903914; IDA PMID:28805828; IDA PMID:31481669; 1 more
